Disease: partial central choroid dystrophy
Species: Danio rerio
Database: Alliance of Genome Resources disease annotations
Identifier: DOID:9822
Synonyms: central areolar choroidal dystrophy; central areolar choroid dystrophy; partial central choroidal dystrophy
Parent terms: is a hereditary choroidal atrophy
Evidence codes: IEA electronic annotation

Associated genes (2):
- prph2a (peripherin 2a (retinal degeneration, slow)): implicated via orthology, IEA based on Prph2 (Mmu)
- prph2b (peripherin 2b (retinal degeneration, slow)): implicated via orthology, IEA based on Prph2 (Mmu)
